Organism: Mus musculus
Source: Mouse Genome Informatics, Mammalian Phenotype annotations of single-gene genotypes

Genes whose perturbation gives this phenotype (9):
- Kcnq1 (potassium voltage-gated channel, subfamily Q, member 1): Kcnq1<tm1Apf>/Kcnq1<tm1Apf> PMID:15891643
- Wt (waltzer-type): Wt/Wt<+> PMID:13834122
- Tbx10 (T-box 10): Tbx10<Dc>/Tbx10<+> PMID:5297683
- Lmx1a (LIM homeobox transcription factor 1 alpha): Lmx1a<mtl>/Lmx1a<mtl> PMID:23226461
- Ntrk2 (neurotrophic tyrosine kinase, receptor, type 2): Ntrk2<tm2.1Mini>/Ntrk2<tm2.1Mini> PMID:15372074
- S1pr2 (sphingosine-1-phosphate receptor 2): S1pr2<tm1Rlp>/S1pr2<tm1Rlp> PMID:17284444
- Eya1 (EYA transcriptional coactivator and phosphatase 1): Eya1<tm1Rilm>/Eya1<+> PMID:10471511
- Slc4a11 (solute carrier family 4, sodium bicarbonate transporter-like, member 11): Slc4a11<Gt(OST443317)Lex>/Slc4a11<Gt(OST443317)Lex> PMID:19586905
- Hmx3 (H6 homeobox 3): Hmx3<tm1Tlu>/Hmx3<tm1Tlu> PMID:9435283; Hmx3<tm2Tlu>/Hmx3<tm2Tlu> PMID:9435283

Further genes annotated to more specific terms (78):
- Ap3d1 (adaptor-related protein complex 3, delta 1 subunit)
- Atf2 (activating transcription factor 2)
- Atg4b (autophagy related 4B, cysteine peptidase)
- Atg5 (autophagy related 5)
- Atp2b2 (ATPase, Ca++ transporting, plasma membrane 2)
- Atp6v0a4 (ATPase, H+ transporting, lysosomal V0 subunit A4)
- Atp6v1b1 (ATPase, H+ transporting, lysosomal V1 subunit B1)
- Bloc1s5 (biogenesis of lysosomal organelles complex-1, subunit 5, muted)
- Bloc1s6 (biogenesis of lysosomal organelles complex-1, subunit 6, pallidin)
- Cachd1 (cache domain containing 1)
- Cdh23 (cadherin related 23 (otocadherin))
- co (cocked)
- Cyba (cytochrome b-245, alpha polypeptide)
- Dlx5 (distal-less homeobox 5)
- Efnb2 (ephrin B2)
- Espn (espin)
- Fgf10 (fibroblast growth factor 10)
- Fgf3 (fibroblast growth factor 3)
- Fgfr2 (fibroblast growth factor receptor 2)
- Foxi1 (forkhead box I1)
- Gata3 (GATA binding protein 3)
- Gbx2 (gastrulation brain homeobox 2)
- Grxcr1 (glutaredoxin, cysteine rich 1)
- Gy (gyro deletion region)
- Hes1 (hes family bHLH transcription factor 1)
- Hes5 (hes family bHLH transcription factor 5)
- Hmx2 (H6 homeobox 2)
- Hoxa1 (homeobox A1)
- Kcne1 (potassium voltage-gated channel, Isk-related subfamily, member 1)
- Kcnj10 (potassium inwardly-rectifying channel, subfamily J, member 10)
- Kit (Kit proto-oncogene receptor tyrosine kinase)
- Lmo4 (LIM domain only 4)
- Mafb (MAF bZIP transcription factor B)
- Marveld2 (MARVEL (membrane-associating) domain containing 2)
- Mctp1 (multiple C2 domains, transmembrane 1)
- Mitf (melanogenesis associated transcription factor)
- mix
- Myo15a (myosin XVA)
- Myo6 (myosin VI)
- Myo7a (myosin VIIA)
- Nox3 (NADPH oxidase 3)
- Noxo1 (NADPH oxidase organizer 1)
- Nr4a3 (nuclear receptor subfamily 4, group A, member 3)
- Oc90 (otoconin 90)
- Otog (otogelin)
- Otop1 (otopetrin 1)
- Otx1 (orthodenticle homeobox 1)
- Pax2 (paired box 2)
- Pax3 (paired box 3)
- Pcdh15 (protocadherin 15)
- Phex (phosphate regulating endopeptidase homolog, X-linked)
- Pou3f4 (POU domain, class 3, transcription factor 4)
- Pou4f3 (POU domain, class 4, transcription factor 3)
- pr (porcine tail)
- Rest (RE1-silencing transcription factor)
- rg
- Scarb2 (scavenger receptor class B, member 2)
- Shh (sonic hedgehog signaling molecule)
- Sig (sightless)
- Six1 (sine oculis-related homeobox 1)
- Slc12a2 (solute carrier family 12, member 2)
- Slc25a13 (solute carrier family 25 (mitochondrial carrier, adenine nucleotide translocator), member 13)
- Slc26a4 (solute carrier family 26, member 4)
- Slc30a4 (solute carrier family 30 (zinc transporter), member 4)
- Smg9 (SMG9 nonsense mediated mRNA decay factor)
- Sox2 (SRY (sex determining region Y)-box 2)
- Sox9 (SRY (sex determining region Y)-box 9)
- Srrm4 (serine/arginine repetitive matrix 4)
- Tbx1 (T-box 1)
- Tecta (tectorin alpha)
- thd (tilted head)
- Tmc1 (transmembrane channel-like gene family 1)
- Tmie (transmembrane inner ear)
- Tmprss3 (transmembrane protease, serine 3)
- Traf6 (TNF receptor-associated factor 6)
- Ush1g (USH1 protein network component sans)
- Vangl2 (VANGL planar cell polarity 2)
- Zeb1 (zinc finger E-box binding homeobox 1)

Phenotype: abnormal vestibular labyrinth morphology
any structural anomaly in the portion of the membranous labyrinth concerned with the sense of equilibration (vs. the cochlear labyrinth, which is concerned with the sense of hearing) and innervated by the vestibular nerve; it is located within the semicircular canals and vestibule of the bony labyrinth, and consists of the utricle, saccule, and the semicircular, utriculosaccular, and endolymphatic ducts
Identifier: MP:0004427
Synonyms: abnormal vestibular organ morphology
Parent terms: is a abnormal membranous labyrinth morphology
Child terms with annotated genes: abnormal otolithic membrane morphology (34); abnormal otolith organ morphology (57); abnormal endolymphatic duct morphology (35)
